Organism: Homo sapiens
Source: Harmonizome dataset GAD Gene-Disease Associations
Set type: disease
Association: gene-disease associations curated from genetic association studies
Measurement: genetic association by data aggregation from genome-wide association and other genetic association studies

Genes (1):
GSTP1

Gene set: bronchopulmonary dysplasia.
Bronchopulmonary dysplasia is a chronic respiratory disease that results from complications related to lung injury during the treatment of respiratory distress syndrome in low-birth-weight premature infants or from abnormal lung development in older infants. Clinical signs are tachypnea, tachycardia and signs of respiratory distress such as intercostal recession, grunting and nasal flaring. (Orphanet Rare Disease Ontology, Orphanet_70589)
